Silver-Russell syndrome
Homo sapiens, Rat Genome Database disease ontology annotations

A physical disorder that is characterized by severe intrauterine growth retardation, poor postnatal growth, craniofacial features such as a triangular shaped face and a broad forehead, body asymmetry, and a variety of minor malformations.

Identifier: DOID:14681
Synonyms: RSS; Silver Russell dwarfism; SRS
Parent terms: is a chromosomal disease; is a physical disorder; is a syndrome; is a Multiple Abnormalities; is a Dwarfism; is a Craniofacial Abnormalities
Child terms with annotated genes: Silver-Russell Syndrome 3 (1); Silver-Russell Syndrome 4 (1); Silver-Russell Syndrome 1 (2); Silver-Russell Syndrome 5 (1)
Evidence codes: EXP inferred from experiment; IAGP association of genotype and phenotype; ISS sequence or structural similarity

Genes annotated directly (11):
- CDKN1C (cyclin dependent kinase inhibitor 1C): IAGP from ClinVar PMID:24065356
- CSH1 (chorionic somatomammotropin hormone 1): EXP from CTD PMID:14642004
- CUX2 (cut like homeobox 2): IAGP from ClinVar
- FLYWCH1 (FLYWCH-type zinc finger 1): IAGP from ClinVar PMID:25741868
- FOXP2 (forkhead box P2): EXP from CTD PMID:17033973
- GH2 (growth hormone 2): EXP from CTD PMID:14642004
- H19 (H19 imprinted maternally expressed transcript): EXP from CTD PMID:19066168
- HMGA2 (high mobility group AT-hook 2): ISS from MouseDO
- IGF2 (insulin like growth factor 2): EXP from CTD PMID:19066168
- NPC1 (NPC intracellular cholesterol transporter 1): IAGP from ClinVar PMID:28492532
- PLAG1 (PLAG1 zinc finger): IAGP from ClinVar PMID:25741868

Further genes annotated to more specific terms (1):
- DLK1 (delta like non-canonical Notch ligand 1)
